microRNA set: fibroblast growth factor-activated receptor activity
Species: Homo sapiens
Database: miEAA, miRPathDB GO Molecular function mature

microRNAs (1):
- hsa-miR-214-3p
